GO term: dihydrolipoamide branched chain acyltransferase activity
Species: Drosophila melanogaster
Database: Gene Ontology annotations
Description: Catalysis of the reaction: N(6)-[(R)-dihydrolipoyl]-L-lysyl-[protein] + 2-methylpropanoyl-CoA = N(6)-[(R)-S(8)-2-methylpropanoyldihydrolipoyl]-L-lysyl-[protein] + CoA. In addition to transferring the 2-methylpropanoyl group when acting on the oxoacid corresponding with valine, this activity also transfers the 3-methylbutanoyl and S-2-methylbutanoyl groups when acting on the oxo acids corresponding with leucine and isoleucine.
Identifier: GO:0043754
Synonyms: dihydrolipoamide branched chain transacylase activity; enzyme-dihydrolipoyllysine:2-methylpropanoyl-CoA S-(2-methylpropanoyl)transferase activity
Parent terms: is a acyltransferase activity, transferring groups other than amino-acyl groups
Aspect: molecular function
Evidence codes: IBA biological aspect of ancestor; NAS non-traceable author statement

Genes annotated directly (1):
- Dbct (Dihydrolipoamide branched chain transacylase E2): enables, NAS PMID:32680850; IBA
